coproporphyrinogen oxidase activity
Danio rerio, Gene Ontology annotations

Catalysis of the reaction: coproporphyrinogen III + 2 H+ + O2 = 2 CO2 + 2 H2O + protoporphyrinogen IX.

Identifier: GO:0004109
Synonyms: coprogen oxidase activity; coproporphyrinogen-III oxidase activity; coproporphyrinogenase activity
Parent terms: is a oxidoreductase activity, acting on the CH-CH group of donors, oxygen as acceptor
Aspect: molecular function
Evidence codes: IEA electronic annotation

Genes annotated directly (1):
- rsad1 (radical S-adenosyl methionine domain containing 1): enables, IEA
